Organism: Homo sapiens
Source: Enrichr library Rummagene signatures
Set type: gene sets mined from supplementary tables of open-access papers
Resource: https://rummagene.com/

Labelled down (507):
ABLIM3, ABTB1, ACO2, ACTR1B, ACVRL1, ADAM15, ADAMTS2, ADCY4, ADGRD1, ADGRE2, ADGRE5, ADNP2, AEN, AFDN, AGAP3, AHNAK, AIP, AKAP17A, AKAP17BP, AMFR, ANGPTL2, ANKZF1, APH1A, AQP1, ARAP3,
ARFRP1, ARHGAP10, ARHGEF15, ARHGEF7, ARRDC2, ASB1, ATAD3A, ATAD3B, ATAD3C, ATF6B, ATG4B, ATOSB, ATP6V0A2, ATRX, B4GALT3, BAG3, BAP1, BCAR1, BCAT1, BCL2L2, BCOR, BCR, BLCAP, BRD9, BSDC1,
C2CD2, CANT1, CAVIN1, CBX7, CC2D1B, CCN2, CCN5, CCND1, CCNL2, CCT8, CD2BP2, CD320, CD34, CDC37, CDK4, CDK5RAP3, CDK9, CDKN2AIP, CENATAC, CFAP20, CFAP36, CHFR, CHMP1A, CIB1, CIRBP,
CKB, CLDN5, CNTROB, COL12A1, CREBZF, CRY2, CSPG4, CTCF, CTDSP2, CTPS1, CTR9, CTTN, CUL1, CYP1A1, CYP3A5, CYTH1, DAPK3, DDX39A, DDX42, DDX5, DES, DIPK2B, DLL1, DLST, DNAJC7,
DNMT1, DOCK6, DPH1, DPH7, DPP7, DST, DTX4, DUSP1, EDC3, EEF1A1, EEF1A1P5, EFNB1, EGFL7, EGR1, EHMT1, EIF2B4, ENDOD1, ENG, ENO2, ENTPD6, ENTR1, EOLA1, EOLA2, EPAS1, EPHB4,
EPN2, ERCC1, ERRFI1, EXOSC7, F2RL3, FAM20B, FAM32A, FARP1, FBH1, FBXO31, FBXW4, FBXW5, FES, FIBP, FOS, FOSB, FUT1, FZD4, GADD45A, GADD45B, GADD45G, GAK, GALNT18, GAS6, GATA2,
GCHFR, GFOD1, GGA1, GGA2, GJA4, GLT8D1, GMPPA, GMPS, GNL1, GNL2, GOLGA2, GRB10, GRPEL2, GUCD1, H2AJ, HACL2, HCFC1R1, HDAC7, HDHD5, HERPUD1, HIF3A, HMCES, HMGN3, HMGXB3, HMOX1,
HSPA8, IDH2, IER2, IER3, IFT43, ILRUN, INMT, INPP5K, INTS10, INTS11, ISG20L2, ISYNA1, ITM2A, ITPA, ITPKB, ITPKC, ITPR1, ITPR3, JADE1, JUN, KANK2, KAT2A, KCNK3, KCTD10, KCTD20,
KDM1A, KIAA0930, KIF3B, KLF11, KLHDC3, LBH, LDB1, LETM1, LMBR1L, LMNA, LRIG1, LRRC32, LRRC47, LUZP1, LZTR1, MADD, MAF1, MAFF, MAFG, MAP3K6, MAP4, MAPKAPK2, MARCHF2, MAT2A, MBIP,
MCAM, MCF2L, MCM7, ME3, MEIS1, METTL3, MFAP1, MFGE8, MFNG, MGLL, MICAL1, MLXIP, MMP1, MMP14, MOAP1, MOB2, MPHOSPH10, MPRIP, MRPL11, MRPL55, MRTFA, MTLN, MTURN, MUL1, MYCT1,
MYL9, MYO1D, MYO9B, MZT2A, MZT2B, NAA10, NAB2, NAP1L4, NCALD, NCAPH2, NDRG1, NDRG2, NDST1, NEBL, NELFE, NES, NFATC2, NFATC4, NLRP1, NME3, NOAZFP, NOC2L, NOL8, NOP56, NOTCH4,
NR1D2, NR4A1, NRBP1, NT5DC2, NUMA1, ODC1, OSBPL5, OTUD3, P4HB, PAN2, PBXIP1, PCDH1, PCDH12, PCID2, PDE2A, PDGFRB, PDK4, PDXK, PER1, PEX5, PGF, PHC2, PHF13, PHLDB1, PI4K2A,
PIAS3, PIEZO1, PIK3IP1, PLEKHM1, PLEKHM2, PLPP3, PLXNA2, PLXND1, PODXL, PPIG, PPP1R13B, PPP1R14B, PPP1R16B, PPP1R3C, PPP6R2, PRDX2, PRELID1, PRKAB1, PRKAR2A, PRMT1, PRX, PSMC1, PSMC5, PSMD2, PSMD6,
PTCD3, PTGIS, PWP2, PXDC1, PXDN, PYCR2, QARS1, QSOX1, RAF1, RALBP1, RALGDS, RANBP10, RANGAP1, RAPGEF1, RAPGEF3, RARRES2, RASA3, RASL12, RASSF1, RBFOX2, RCAN1, REX1BD, RGS12, RND1, RNMT,
ROBO3, ROBO4, RPL13, RPL21, RPL3, RPLP0, RPLP0P6, RPRD1A, RPS28, RPS3A, RPS5, RPS6KA2, RPSA, RPSA2, RRAD, RRP7A, RRP7BP, RSAD1, RXRB, S100A13, S100A2, SARS1, SASH1, SELENBP1, SEMA3F,
SEMA4C, SEPHS1, SERPINB6, SERTAD1, SFN, SFRP2, SGIP1, SGSM2, SGSM3, SH3PXD2A, SH3PXD2B, SIDT2, SIN3B, SIRAL2, SIVA1, SKIC2, SLC25A25, SLC25A3, SLC25A36, SLC25A4, SLC25A44, SLC38A5, SLC39A7, SLC66A2, SLC9A1,
SLK, SMAD7, SMPD4, SMTN, SNAI1, SNRPA1, SNX11, SPARCL1, SPG7, SPHK1, SPRED1, SPRYD3, SQSTM1, SREK1, SRSF5, SSH1, ST6GALNAC6, STARD10, STARD3, STARD9, STAT5A, STC1, STK38, SULT1A1, SULT1A2,
SULT1A3, SULT1A4, SYNE1, TACC1, TAF1, TAF1L, TAGLN, TANC1, TATDN2, TBC1D2B, TBC1D9, TBC1D9B, TBCD, TBX2, TCERG1, TCF25, TECPR1, TEX264, TGFBR2, THAP2, THOC6, TIMP3, TMBIM1, TMEM208, TMEM255B,
TMEM51, TNFAIP1, TNS1, TPCN1, TPD52L2, TPRG1L, TRAF4, TRAK1, TRAK2, TRIP10, TRPC4AP, TSC1, TSPAN18, TSPAN4, TSPYL2, TSR1, TSSC4, TTC7A, TUBA1A, TUBA1B, TUBA1C, TUBA4A, TUBB4B, TXNDC11, UBE2J2,
UBXN1, ULK3, UPP1, URB1, UROD, USP19, USP36, USP40, UTP6, VPS13D, VPS28, VPS37B, VWF, WBP1L, WDR37, WDR74, XAB2, XRCC6, YJU2B, ZBTB44, ZBTB5, ZC3H11A, ZC3H11B, ZC3H7A, ZC3H7B,
ZCCHC24, ZDHHC7, ZFAND2B, ZMYM2, ZNF106, ZNF451, ZSWIM8

Gene list: PMC7719282-mmc12.xlsx-GSE147507 down-Geneid
Study: PMC7719282, GSE147507
